lncap
Homo sapiens, Harmonizome dataset GeneRIF Biological Term Annotations

Human prostate carcinoma, established from the left supraclavicular lymph node metastasis from a 50-year-old man with prostate carcinoma in 1977; cells were described to be androgen-sensitive. (Experimental Factor Ontology, EFO_0002071)

Set type: biological term
Association: gene-biological term associations from literature-supported statements describing functions of genes
Measurement: association by literature curation

Genes (143):
IGFBP1 CAND1 SRC STAT3 SHBG SFN CASP3 IGF1 XRCC1 GATA2 UBE3A ITGB3 CREB3L4 RRM2B IL6 UGT2B15 CLDN7 RELA ANKH GIPC1 ATG5 CFLAR SNAI1 E2F1 MYLK
CCNB1 CDKN1B VDR PRKD1 ST14 MIR17 ADAMTS15 ICAM1 AGER EGFR DVL2 EGF NFKB2 STS BAD MAPK8 UGT2B17 LMTK2 CXCR3 CDKN1A RLN2 SLC15A2 DDB2 LRRC26 VEGFA
ERBB4 SAT1 HDAC1 DAB2 PRKCA LGALS1 F2R KCNRG PPARG RB1 MYO6 AR TPM2 TP53INP1 PSAP DNAJC12 STEAP1 CD44 JUN SLC15A4 BCL2 KLK3 HNRNPDL POSTN IL1B
BTG2 CXCL16 TSPY1 THRB TP53 NPM1 PDE4B AHR MIR205 HMGCR MIR375 TRPV6 VCAN PRPF8 NFKB1 ERCC1 ESR2 TPT1 SLC30A1 BMP2 KAT2A MAPK1 PCDH11Y RPS3A SLC30A3
LGALS3 MTOR URGCP CYP19A1 HIF1A HSPA8 APAF1 TLR3 SHH TAGLN MMP9 PRKCD CKMT1A MAPK9 AKT1 DCC DUSP3 CXCR6 LRP1 IGFBP2 NTSR1 SERPINE1 F2RL1 CXCL10 GDF15
PARP1 ETS1 ZAP70 TNFRSF10B MAPK3 RAC1 RARB CDK1 MMP2 NKX3-1 FOXO3 JUND MAPK8IP1 SV2A VAV3 PIK3CA S100A4 FOLH1
